Organism: Homo sapiens
Source: Human Protein Atlas

Genes (10):
- PGA3 (pepsinogen A3)
- CTRB1 (chymotrypsinogen B1)
- CLPS (colipase)
- PRSS3 (serine protease 3)
- PGA4 (pepsinogen A4)
- PRSS1 (serine protease 1)
- PGC (progastricsin)
- PRSS2 (serine protease 2)
- CTRB2 (chymotrypsinogen B2)
- PGA5 (pepsinogen A5)

Gene class: Digestion
